Organism: Rattus norvegicus
Source: Gene Ontology annotations
Aspect: biological process
Evidence codes: IBA biological aspect of ancestor; IEA electronic annotation; IMP mutant phenotype; ISO sequence orthology; ISS sequence or structural similarity

Genes annotated directly (10):
- Mvb12b (multivesicular body subunit 12B): involved in, ISO
- Mvb12a (multivesicular body subunit 12A): involved in, IBA; ISO
- Mir21 (microRNA 21): involved in, ISO
- Wdr54 (WD repeat domain 54): involved in, IEA; ISO
- Ptpn12 (protein tyrosine phosphatase, non-receptor type 12): involved in, IEA; ISO
- Rhbdf1 (rhomboid 5 homolog 1): involved in, ISS; IBA; ISO
- Cdh13 (cadherin 13): involved in, ISO
- Ceacam1 (CEA cell adhesion molecule 1): involved in, IMP PMID:15467833; ISS; ISO
- Rhbdf2 (rhomboid 5 homolog 2): involved in, IBA; IEA
- Fer (FER tyrosine kinase): involved in, ISS; IEA; ISO

Further genes annotated to more specific terms (62):
- Zgpat (zinc finger CCCH-type and G-patch domain containing)
- Adam17 (ADAM metallopeptidase domain 17)
- Tfap2a (transcription factor AP-2 alpha)
- Hip1 (huntingtin interacting protein 1)
- Mir29a (microRNA 29a)
- Afap1l2 (actin filament associated protein 1-like 2)
- Rnf126 (ring finger protein 126)
- Mvp (major vault protein)
- Sh3gl2 (SH3 domain containing GRB2 like 2, endophilin A1)
- Ptprf (protein tyrosine phosphatase, receptor type, F)
- Plau (plasminogen activator, urokinase)
- Psen1 (presenilin 1)
- Hip1r (huntingtin interacting protein 1 related)
- Rala (RAS like proto-oncogene A)
- Mmp9 (matrix metallopeptidase 9)
- Cbl (Cbl proto-oncogene)
- Adra2a (adrenoceptor alpha 2A)
- Ptpn2 (protein tyrosine phosphatase, non-receptor type 2)
- Nppa (natriuretic peptide A)
- Sos1 (SOS Ras/Rac guanine nucleotide exchange factor 1)
- Nup62 (nucleoporin 62)
- Arhgef2 (Rho/Rac guanine nucleotide exchange factor 2)
- Agt (angiotensinogen)
- Zfyve28 (zinc finger FYVE-type containing 28)
- Ccdc88a (coiled-coil and HOOK domain protein 88A)
- Neu3 (neuraminidase 3)
- Errfi1 (ERBB receptor feedback inhibitor 1)
- Dgkd (diacylglycerol kinase, delta)
- Spry4 (sprouty RTK signaling antagonist 4)
- Fbxw7 (F-box and WD repeat domain containing 7)
- Dab2ip (DAB2 interacting protein)
- Esr1 (estrogen receptor 1)
- Pde6g (phosphodiesterase 6G)
- Pde6h (phosphodiesterase 6H)
- Tgfb1 (transforming growth factor, beta 1)
- Esr2 (estrogen receptor 2)
- Mir133a1 (microRNA 133a-1)
- Egfr
- Spry2 (sprouty RTK signaling antagonist 2)
- Rnf115 (ring finger protein 115)
- Ptprj (protein tyrosine phosphatase, receptor type, J)
- Cblc (Cbl proto-oncogene C)
- Hap1 (huntingtin-associated protein 1)
- Itga1 (integrin subunit alpha 1)
- Dusp3 (dual specificity phosphatase 3)
- Mir3582 (microRNA 3582)
- Cnot9 (CCR4-NOT transcription complex subunit 9)
- Ralb (RAS like proto-oncogene B)
- Faslg (Fas ligand)
- Cblb (Cbl proto-oncogene B)
- Snx5 (sorting nexin 5)
- Psen2 (presenilin 2)
- Agr2 (anterior gradient 2, protein disulphide isomerase family member)
- Sack1b (scaffolding CK1 anchoring protein B)
- Tsg101 (tumor susceptibility 101)
- Plaur (plasminogen activator, urokinase receptor)
- Spry3 (sprouty RTK signaling antagonist 3)
- Gper1 (G protein-coupled estrogen receptor 1)
- Spry1 (sprouty RTK signaling antagonist 1)
- Shkbp1 (Sh3kbp1 binding protein 1)
- Antxr1 (ANTXR cell adhesion molecule 1)
- Rab7a (RAB7A, member RAS oncogene family)

GO term: regulation of epidermal growth factor receptor signaling pathway
Any process that modulates the frequency, rate or extent of epidermal growth factor receptor signaling pathway activity.
Identifier: GO:0042058
Synonyms: regulation of EGF receptor signaling pathway; regulation of EGF receptor signalling pathway; regulation of EGFR signaling pathway
Parent terms: is a regulation of ERBB signaling pathway
Regulates: regulates epidermal growth factor receptor signaling pathway
Child terms with annotated genes: negative regulation of epidermal growth factor receptor signaling pathway (30); positive regulation of epidermal growth factor receptor signaling pathway (32)
